# Central Nervous System Stem cell:Fetal Brain

Organism: Homo sapiens
Source: Enrichr library CellMarker Augmented 2021
Set type: marker genes of a cell type
Resource: http://biocc.hrbmu.edu.cn/CellMarker/

Genes (101):
- C1QB (complement C1q B chain)
- IGKV1-5 (immunoglobulin kappa variable 1-5)
- HBB (hemoglobin subunit beta)
- ARHGEF15 (Rho guanine nucleotide exchange factor 15)
- CCL14 (C-C motif chemokine ligand 14)
- SLC44A4 (solute carrier family 44 member 4)
- IGHG3 (immunoglobulin heavy constant gamma 3 (G3m marker))
- IGKC (immunoglobulin kappa constant)
- MYCT1 (MYC target 1)
- IGLC2 (immunoglobulin lambda constant 2)
- KIT (KIT proto-oncogene, receptor tyrosine kinase)
- CEACAM1 (CEA cell adhesion molecule 1)
- STAB1 (stabilin 1)
- LDLRAD4 (low density lipoprotein receptor class A domain containing 4)
- KCNE3 (potassium voltage-gated channel subfamily E regulatory subunit 3)
- GJA4 (gap junction protein alpha 4)
- HLA-DPA1 (major histocompatibility complex, class II, DP alpha 1)
- LTF (lactotransferrin)
- RAMP3 (receptor activity modifying protein 3)
- VAV3 (vav guanine nucleotide exchange factor 3)
- LYZ (lysozyme)
- CDH5 (cadherin 5)
- ITM2A (integral membrane protein 2A)
- SELP (selectin P)
- IGKV4-1 (immunoglobulin kappa variable 4-1)
- PIP5K1B (phosphatidylinositol-4-phosphate 5-kinase type 1 beta)
- CP (ceruloplasmin)
- FCGR3A (Fc gamma receptor IIIa)
- TMEM176A (transmembrane protein 176A)
- ALDH1A1 (aldehyde dehydrogenase 1 family member A1)
- APLNR (apelin receptor)
- RALGAPA2 (Ral GTPase activating protein catalytic subunit alpha 2)
- IGHV3-23 (immunoglobulin heavy variable 3-23)
- ERG (ETS transcription factor ERG)
- UBXN10 (UBX domain protein 10)
- CYYR1 (cysteine and tyrosine rich 1)
- CFTR (CF transmembrane conductance regulator)
- MRC1 (mannose receptor C-type 1)
- GATM (glycine amidinotransferase)
- IGHA2 (immunoglobulin heavy constant alpha 2 (A2m marker))
- IGLC3 (immunoglobulin lambda constant 3 (Kern-Oz+ marker))
- CEACAM6 (CEA cell adhesion molecule 6)
- OLFM4 (olfactomedin 4)
- HLA-DOA (major histocompatibility complex, class II, DO alpha)
- AIF1 (allograft inflammatory factor 1)
- MYH11 (myosin heavy chain 11)
- IGHM (immunoglobulin heavy constant mu)
- VWF (von Willebrand factor)
- CD74 (CD74 molecule)
- PIGR (polymeric immunoglobulin receptor)
- CLIC5 (CLIC family member 5)
- FGD5 (FYVE, RhoGEF and PH domain containing 5)
- P2RY14 (purinergic receptor P2Y14)
- ITGA9 (integrin subunit alpha 9)
- RASGEF1B (RasGEF domain family member 1B)
- CD93 (CD93 molecule)
- CD24 (CD24 molecule)
- TPSB2 (tryptase beta 2)
- MMRN1 (multimerin 1)
- HPGDS (hematopoietic prostaglandin D synthase)
- IGHG2 (immunoglobulin heavy constant gamma 2 (G2m marker))
- ADAM28 (ADAM metallopeptidase domain 28)
- PLVAP (plasmalemma vesicle associated protein)
- MS4A6A (membrane spanning 4-domains A6A)
- IGHV3-7 (immunoglobulin heavy variable 3-7)
- IGHG1 (immunoglobulin heavy constant gamma 1 (G1m marker))
- MPEG1 (macrophage expressed 1)
- C1QA (complement C1q A chain)
- TMEM176B (transmembrane protein 176B)
- MYO15B (myosin XVB)
- PROM1 (prominin 1)
- C1QC (complement C1q C chain)
- F13A1 (coagulation factor XIII A chain)
- SLC40A1 (solute carrier family 40 member 1)
- IGKV3-11 (immunoglobulin kappa variable 3-11)
- IGKV3-20 (immunoglobulin kappa variable 3-20)
- ABO (ABO, alpha 1-3-N-acetylgalactosaminyltransferase and alpha 1-3-galactosyltransferase)
- FAM3D (FAM3 metabolism regulating signaling molecule D)
- CD163 (CD163 molecule)
- MS4A4A (membrane spanning 4-domains A4A)
- RNASE1 (ribonuclease A family member 1, pancreatic)
- SLC5A1 (solute carrier family 5 member 1)
- CD34 (CD34 molecule)
- IGLC1 (immunoglobulin lambda constant 1)
- SERPING1 (serpin family G member 1)
- NSUN7 (NOP2/Sun RNA methyltransferase family member 7)
- CPA3 (carboxypeptidase A3)
- HLA-DRB1 (major histocompatibility complex, class II, DR beta 1)
- HDC (histidine decarboxylase)
- LYVE1 (lymphatic vessel endothelial hyaluronan receptor 1)
- HLA-DRA (major histocompatibility complex, class II, DR alpha)
- TNFSF10 (TNF superfamily member 10)
- SLA (Src like adaptor)
- SPARCL1 (SPARC like 1)
- CCL21 (C-C motif chemokine ligand 21)
- PTPRC (protein tyrosine phosphatase receptor type C)
- IGHA1 (immunoglobulin heavy constant alpha 1)
- VSIG4 (V-set and immunoglobulin domain containing 4)
- HLA-DPB1 (major histocompatibility complex, class II, DP beta 1)
- TPSAB1 (tryptase alpha/beta 1)
- PECAM1 (platelet and endothelial cell adhesion molecule 1)
